Organism: Danio rerio
Source: ZFIN single-gene phenotypes, by affected structure or process
Aspect: molecular function

Genes whose perturbation gives this phenotype (1):
- cdk5 (cyclin dependent kinase 5): (decreased occurrence) WT + MO2-cdk5 ZDB-PUB-090616-60

Phenotype: cyclin-dependent protein serine/threonine kinase activity
Cyclin-dependent catalysis of the reactions: ATP + protein serine = ADP + protein serine phosphate, and ATP + protein threonine = ADP + protein threonine phosphate.
Identifier: GO:0004693
Synonyms: CDK activity; CDK, catalytic subunit activity; cyclin-dependent protein kinase, intrinsic catalyst activity
Parent terms: is a protein serine/threonine kinase activity; is a cyclin-dependent protein kinase activity
